Organism: Drosophila melanogaster
Source: FlyEnrichr library GO Biological Process 2018
Set type: genes annotated to a Gene Ontology biological process

Genes (67):
His3:CG33833, Su(var)3-9, His3:CG33857, SuUR, His4:CG33897, His3:CG33806, Nap1, His3:CG33836, His4:CG33893, His4:CG33875, His3:CG33824, Trl, Dp1, Su(var)2-HP2, His4:CG33903, His3:CG33860, His4:CG31611, His3:CG33821, CG5815, cid, asf1, His4:CG33909, His4:CG33895, His4:CG33885, His3:CG33866,
Iswi, Su(var)205, His4:CG33879, Naa60, His4:CG33873, His3:CG33842, His4:CG33869, His3:CG33803, His4:CG33899, Caf1-55, P32, His4:CG33883, His3:CG33815, His4:CG33881, His4:CG33891, His4r, Acf, His3:CG33845, His4:CG33907, His4:CG33887, His3:CG33809, His3:CG33818, His3:CG33812, Df31, His3:CG33851,
Caf1-180, His3:CG33854, His3:CG33848, His3:CG33827, His4:CG33905, His3, His3:CG33863, Caf1-105, His3:CG33839, His4:CG33871, His4:CG33901, His4:CG33877, His3:CG31613, His4:CG33889, His3:CG33830, Fmr1, mil

Set: chromatin assembly (GO:0031497)
